ERBB3 signaling pathway
Rattus norvegicus, Gene Ontology annotations

The series of molecular signals initiated by binding of a ligand to the tyrosine kinase receptor ERBB3 on the surface of a cell, and ending with the regulation of a downstream cellular process, e.g. transcription. ERBB3 receptors have impaired kinase activity and rely on the kinase activity of the heterodimer partner for activation and signal transmission.

Identifier: GO:0038129
Synonyms: ERBB3 signalling pathway; HER3 signaling pathway; receptor tyrosine-protein kinase erbB-3 signaling pathway
Parent terms: is a ERBB signaling pathway
Child terms with annotated genes: ERBB2-ERBB3 signaling pathway (10)
Aspect: biological process
Evidence codes: ISO sequence orthology

Genes annotated directly (1):
- Nrg1 (neuregulin 1): involved in, ISO

Further genes annotated to more specific terms (9):
Erbb2, Map2k1, Mapk3, Map2k2, Nrg2, Raf1, Myoc, Mapk1, Erbb3
